# ZNF823 (zinc finger protein 823)

Organism: Homo sapiens
Source: ChEA3 tissue library, lymphatic
Content: genes co-expressed with the factor in samples of this tissue

Co-expressed genes (300):
RP11-1012A1.4, BIVM-ERCC5, SPAG4, ZSCAN20, NPM2, EFCC1, CEP19, PRKN, RNF25, BECN1, ZNF833P, CTNNAL1, RP11-146E13.5, NEK11, SPMIP6, RP5-874C20.8, NHEJ1, RP11-578F21.6, RP11-730G20.2, PFN4, INMT-MINDY4, LA16C-60H5.7, RP11-497J7.2, ARPC4-TTLL3, FGF16,
TH, WASHC3, RASGEF1C, S100A6, RTN2, EPO, DEFB124, ING4, MYL2, OPTN, PEX3, FRMPD4, PGC, RP11-296A16.1, TMEM59, AMPD1, PABPN1L, TEX264, ASIP, IGHV5-51, CAND2, HFM1, TM9SF3, IGLV8-61, GLYATL2,
CFAP46, ZNF34, MRPS22, MKX, EXT2, SLN, LYG1, SMIM5, ATP5MF-PTCD1, THYN1, LXN, ZFP37, TMEM171, WDR25, DHX40, GET3, EBF3, MCF2, FABP4, BCCIP, ATRIP, NAE1, FKBP7, TRAV16, HYAL3,
TRIQK, ZFP69, C11orf52, SPATA18, LRRC23, TRIM63, RAB2A, IL20RA, SLC44A3, NLRX1, UBE2M, PTPRN, RNF130, SYN1, IRX6, DNAAF11, TOR1AIP1, PSME1, PACSIN3, RALBP1, PRELID2, CD81, FAIM2, DCTN2, PRMT1,
AQP11, S100A9, HS3ST2, ZNF143, PMS1, RP11-463D19.2, C7, RRP36, NOX4, PPIB, PMF1-BGLAP, TRIT1, SPA17, RP11-343C2.11, KCNQ4, FBXO8, ZNF235, METTL9, LGALS12, C3, EIF1, VCP, RARRES2, MTIF3, SUGP1,
ZNF35, NMNAT3, NTHL1, IMPACT, TREM2, CHURC1-FNTB, UNC45B, DALRD3, COX7A2, SPAG7, SNTA1, ADGRB3, THOC6, PRDX5, AZIN1, PRIMPOL, AC007192.4, MSANTD3-TMEFF1, UBE3C, GFAP, RPS16, PDIA6, KCNK2, SLC4A3, AUP1,
RP1-130H16.18, TDRD3, TNNI1, TMIGD3, UROD, CNGB1, SPIN2A, TRDN, CTD-2583A14.10, GOLGA5, CTD-2369P2.10, GATB, TRMT10A, CRELD2, PRPH, EIF2B3, FXYD6-FXYD2, SLC25A12, MYF6, PPP1R3F, PCYT1B, UQCRC1, MAP1LC3C, VASP, TDRD10,
MMP17, COPS2, UFSP2, ZFP91-CNTF, MISO1, RPL28, RTF2, CCDC47, HPGDS, SLC4A1AP, FCN3, SEPTIN3, OSMR, ABCB7, TRAM1, BST2, ACTN2, AC002985.3, ZFYVE21, PTS, RP3-369A17.6, DCLK2, TMEM255A, MFGE8, ZBTB17,
SDCBP, CCDC102A, ZNF239, GAL3ST1, PQBP1, SGSM3, DERL1, EFHB, MON1A, OCEL1, MOK, MTA2, ZDHHC1, MRPL17, NOS2, TBCE, STRN3, TRAPPC13, TRAV8-2, XPNPEP2, ZNF282, TSLIG2, ZNF572, ZNF45, TOP6BL,
SEC23A, CEP112, FAM114A2, PSD, ZFP30, AIMP1, PNPLA4, RP11-762I7.5, ALKBH3, ASB9, C6orf141, IDE, CRACDL, FAM13C, LENG1, SNX4, SFTPA1, SLC35A1, MAP7D1, PCTP, CSDE1, ATOX1, TMEM87A, TFPT, TCEAL9,
KRABD4, NRAP, PSEN2, LRRC45, TMED1, TDRD7, INTS10, CTU1, PRMT2, IFT27, HDAC11, ZNF461, CABYR, EVC2, GOSR2, NOP10, ENOX1, MUL1, DYRK4, AC012066.1, GNA14, GEM, TNNT2, EIF2D, UQCR10,
MYOZ1, BEGAIN, CRIP2, PTHLH, ETFDH, ACTR5, CCDC163, ATP6AP2, DOLPP1, OSGIN2, SLC17A5, MYNN, HBS1L, DDX10P2, RNF167, FUBP3, RPGR, CTHRC1, FEZ2, INTS9, ARFIP2, ZNF222, ZNF622, RP11-729L2.2, RP11-466F5.9
